# triamcinolone

Organism: Homo sapiens
Source: DSigDB
Evidence: ChEMBL activity

Targets (7):
- CYP2C19 (cytochrome P450 family 2 subfamily C member 19)
- CYP3A4 (cytochrome P450 family 3 subfamily A member 4)
- CYP2C9 (cytochrome P450 family 2 subfamily C member 9)
- NFKB1 (nuclear factor kappa B subunit 1): Potency 28.2 nM
- CYP1A2 (cytochrome P450 family 1 subfamily A member 2)
- NFE2L2 (NFE2 like bZIP transcription factor 2): Potency 82.0 nM; Potency 410.9 nM
- CYP2D6 (cytochrome P450 family 2 subfamily D member 6 (gene/pseudogene))
